# regulation of protein kinase B signaling (GO:0051896)

Organism: Drosophila melanogaster
Source: FlyEnrichr library GO Biological Process GeneRIF Predicted zscore
Set type: genes predicted for the term from their co-expression with genes already linked to it

Genes (14):
ADD1, chif, CtBP, DCP2, DIP2, disp, EcR, enok, kug, PlexA, Ptp69D, RasGAP1, Rok, sl
